hindbrain basal plate
Mus musculus, Alliance of Genome Resources curated wild-type expression

Identifier: EMAPA:32914
Parent terms: is a basal plate; part of hindbrain lateral wall
Child terms with annotated genes: metencephalon basal plate (2588); myelencephalon basal plate (6); medulla oblongata basal plate (1226)
Aspect: anatomical structure
Further genes annotated only to more specific terms: 2779

Genes expressed here (16):
- Col2a1 (collagen, type II, alpha 1): (TS22, RNA in situ) PMID:1879363
- Dll4 (delta like canonical Notch ligand 4): (TS20, knock-in reporter) PMID:15923152; (TS22, knock-in reporter) PMID:15923152
- Fgf17 (fibroblast growth factor 17): (TS20, RNA in situ) PMID:19544582
- Fgfr1 (fibroblast growth factor receptor 1): (TS20, RNA in situ) PMID:19544582
- Fgfr3 (fibroblast growth factor receptor 3): (TS20, RNA in situ) PMID:19544582
- Fgfrl1 (fibroblast growth factor receptor-like 1): (TS20, RNA in situ) PMID:19544582
- Foxa1 (forkhead box A1): (TS23, RNA in situ) PMID:21267068
- Lhx1 (LIM homeobox protein 1): (TS20, RNA in situ) PMID:8817562
- Mab21l1 (mab-21-like 1): (TS22, RNA in situ) PMID:10556287; (TS20, RNA in situ) PMID:10556287
- Mab21l2 (mab-21-like 2): (TS20, RNA in situ) PMID:10556287; (TS22, RNA in situ) PMID:10556287
- Mafb (MAF bZIP transcription factor B): (TS20, RNA in situ) PMID:9256349
- Neurod1 (neurogenic differentiation 1): (TS21, RNA in situ) PMID:20058311
- Phox2a (paired-like homeobox 2a): (TS21, immunohistochemistry) PMID:10882479; (TS20, immunohistochemistry) PMID:10882479
- Plpp3 (phospholipid phosphatase 3): (TS18, knock-in reporter) PMID:19123136
- Rcan1 (regulator of calcineurin 1): (TS19, RNA in situ) PMID:11231093; (TS20, RNA in situ) PMID:11231093
- Zbtb16 (zinc finger and BTB domain containing 16): (TS24, RNA in situ) PMID:7623123; (TS20, RNA in situ) PMID:7623123
